Organism: Mus musculus
Source: MSigDB 2026.2.Mm, GO biological process

Members (47):
Ppp1r10, Zwint, Brca1, Babam2, Rnaseh2b, Xrcc3, Ndc80, Fbxo4, Rpa2, Cry1, Wdr76, Bard1, Tpr, Brcc3, Mad1l1, Chek2, Usp44, Lcmt1, Brca2, Nek1, Ccnb1, Prpf4b, Ska3, Tti1, Aurkb,
Ska1, Anapc15, Dync1li1, Ccar2, Incenp, Dusp1, Cdk5rap2, Gen1, Mad2l1, Cdca8, Rad51, Birc5, Prox1, Fem1b, Brd4, Prap1, Cul4a, Knl1, Mad2l1bp, Etaa1, Map3k20, Rfwd3

Set: GOBP_REGULATION_OF_CELL_CYCLE_CHECKPOINT
regulation of cell cycle checkpoint
Exact source: GO:1901976
